Organism: Mus musculus
Source: Gene Ontology annotations
Aspect: molecular function
Evidence codes: EXP inferred from experiment; IBA biological aspect of ancestor; IDA direct assay; IEA electronic annotation; IGI genetic interaction; IMP mutant phenotype; ISO sequence orthology

Genes annotated directly (3):
- Pank1: enables, IDA (part of coenzyme A biosynthetic process; occurs in cytosol) PMID:10625688; IMP PMID:10625688; EXP PMID:12095677; IDA PMID:12095680; 11 more
- Pank2: enables, IMP PMID:17379144; IDA PMID:17825826; IGI with Pank1 (part of coenzyme A biosynthetic process) PMID:22815849; IMP (occurs in liver) PMID:22815849; 4 more
- Pank3: enables, IDA PMID:16040613; IMP PMID:17379144; IEA; IBA; 1 more

Shown not to apply (1):
- Pank4: enables, IBA

GO term: pantothenate kinase activity
Catalysis of the reaction: ATP + pantothenate = ADP + D-4'-phosphopantothenate.
Identifier: GO:0004594
Parent terms: is a kinase activity; is a phosphotransferase activity, alcohol group as acceptor
